Organism: Homo sapiens
Source: Harmonizome dataset TISSUES Text-mining Tissue Protein Expression Evidence Scores
Set type: tissue
Association: protein-tissue associations from automated text-mining of biomedical literature
Measurement: association by text-mining

Genes (273):
KLK3, AR, ZNF135, ACP3, SEMG2, SEMG1, CYP4F8, GNRH1, BCR, PRL, SERPINA5, MSMB, BSPH1, PTGS1, EPPIN, SLC10A1, ACR, PAEP, HSD3B1, PIP, ESR1, SHBG, LTF, SORD, ANKRD11,
DBT, DECR1, BDH2, TXNL4B, KHDC1, SHC4, CAT, CFTR, NPY, ODC1, RNASEH2A, SPINK2, FOLH1, ALPG, ALPL, CLU, ALPP, B4GALT5, GPX5, GPX4, GPX1, CPQ, QSOX2, RASL11A, ZPBP,
CD6, PTGS2, ESR2, OOEP, TAS1R3, ACD, GAPDHS, CST5, VIP, TRPC3, ALOX5, KLK2, ARID4B, GSR, HSD17B1P1, PDPN, AZGP1, TMPRSS2, TH, AKR1B1, PLA2G2F, TP53, SOD2, TGM4, PDE5A,
CPPED1, KCNS1, SERPINB1, PECR, PTGES, CAPZA3, CALCA, STK10, ISOC1, PRLR, ZPBP2, ALB, PSAP, BHLHA15, CHGA, ENPEP, PGR, ACP4, H1-9P, AMACR, HSD17B3, PFKM, PLA2G1B, ANXA4, GUSB,
KHDC3L, PROC, CTRL, ZNF652, MSH6, NPS, MUC6, DBH, IGF1, ISYNA1, CYS1, NT5E, SLPI, SERPINA4, TF, KLK9, G6PD, SULT1E1, TAC1, PLAU, PAX8, TGM1, CST3, STEAP2, HSD17B6,
CST4, SCGB1A1, FOSL2, SLC26A3, FSHR, P2RX1, HOXD13, CYP4F3, PGF, AFMID, KRT8, IHH, B3GLCT, GSTA3, GSTA4, GSTA2, KLK1, TMEM53, SPAM1, GSTA1, TFPI2, SEMA4F, LEP, POTEI, ACT,
PAPPA, PTGIS, HK1, POTEF, SPAG9, INS, TRPC6, CSN1S1, PDCD11, ACBD3, POMC, HYAL1, SRM, CYP4F12, LDHC, PTGES2, BDH1, HFM1, EGF, NMU, USP26, RXFP2, SALL4, GOSR2, PAX2,
ACTG2, NUCB2, DPPA5, KRT20, FGF7, GAL, IL17RD, A4GNT, PRSS8, HOXA13, FOXA1, NVL, PGC, ARID4A, KRT7, CHST8, PCNA, SEC14L2, FUT1, FBXO42, STAR, ACHE, ACTA2, FGFR2, SLC18A3,
PARP15, ATP2C2, PROM2, SEZ6L2, PLA2G7, AZU1, ERAS, DNAH8, SERPINE2, MUC20, IL4I1, CAND2, RXFP1, CSTA, NGF, ZP3, BCKDHB, TIMELESS, DUT, CST2, LAPTM4B, MCM8, GSTP1, TBXAS1, PDE4A,
PKM, CA2, HEXD, GPR50, IFI30, TGFB1, GFRA2, ACP2, CST1, PGK2, AMD1, CDH1, PROS1, PSCA, RARS1, ELANE, CD52, LGALS3BP, PLG, BIN2, DHRS9, MNT, ORM2, PLBD2, IFITM1,
LAMB1, MFAP5, SYPL1, SERPINB6, PTEN, QSOX1, NUMBL, LATS1, CYP2B6, PKLR, XYLT2, TKTL1, CA3, ADRA1D, ELMO1, PCDH1, PLA2G2A, IGF2R, LRP2, NPPC, LCN2, ADM, CTSD

Gene set: seminal vesicle
Either of a pair of glandular pouches that lie one on either side of the male reproductive tract and in the human male secrete a sugar- and protein-containing fluid into the ejaculatory duct. (BRENDA Tissue and Enzyme Source Ontology, BTO_0001234)
